ELK1 (ETS transcription factor ELK1)
Homo sapiens, ChEA3 tissue library, urinary

Content: genes co-expressed with the factor in samples of this tissue

Co-expressed genes (300):
KHSRP, ZNF777, DNAAF5, PSMD3, MYBL2, PPP2R5D, BAG6, MEN1, TUBG1, ENTREP3, SETD1A, NT5DC2, RAVER1, PLK1, SIGMAR1, UBE2S, SGTA, SENP3, IRAK1, U2AF2, SPINDOC, SSRP1, FARSA, EMD, B4GALT2,
SF3A1, PTBP1, HROB, NUP188, ZNF768, NCDN, VARS1, POMGNT2, CDT1, PPP5C, IPO4, TMEM201, UBE2O, RNF40, HNRNPUL1, PRPF19, TTLL12, H2AX, PRMT5, HIRA, CHAF1A, BYSL, GTF3C5, STIP1, DVL2,
KLHDC3, GRK6, MCM2, INCENP, KATNB1, TAB1, POM121, MAP6D1, USP39, DCLRE1B, STRN4, RAD54L, APEX2, PRR14, CCDC97, EIF5A, ZNF689, LLGL1, DNMT1, CARM1, NCAPD2, NUP62, PRRT4, MDC1, DAXX,
WDR5, NOC2L, MLST8, THOP1, NCLN, CDK16, SMPD4, PRCC, MAP2K2, EPOP, CDCA5, TCOF1, NOLC1, MCM7, UBQLN4, PAQR4, PDXP, ENTR1, SNRPA, DLX4, LMNB2, TIGD3, TMEM250, BCL2L12, NCAPH,
MRPL37, OTX1, FNDC10, ADISSP, NKX2-5, EIF3B, AKT1S1, PPRC1, NDOR1, GEMIN4, NCKIPSD, DHX16, POLD2, CDC25A, TFDP1, CDC34, ASF1B, ATAD3A, RFC2, GSK3A, SF3A2, AGBL5, CDCA4, SNRPB, GMEB2,
MAZ, TRIM28, CALM3, ERAL1, FOXM1, SRM, BRSK2, NELFB, KIFC1, CERS1, EFTUD2, GATAD2A, CIZ1, PKN3, CDCA8, FANCE, DDX54, POLD1, MPP2, CSNK1E, TMUB1, CA5BP1, POLRMT, RPA1, ZBTB12,
XPO6, RUVBL2, FOXRED2, UBA1, NOP2, ZNF668, NOC4L, AP3D1, CDX2, TACC3, SAE1, MCM4, EN2, SMARCB1, GTSE1, HCFC1, PELP1, NME4, FZD9, HNRNPAB, FEN1, C9orf40, CSK, RBM10, LHX2,
SZRD1, FBL, KIF2C, FOXG1, DOLPP1, TOMM40, ARMC6, LRWD1, CHERP, PUSL1, QSOX2, DTL, PIK3R2, MRPL4, ARF1, ORC1, CMC4, MRPL10, DIRAS1, PRR7, BORCS8-MEF2B, EDC3, MIF, E2F1, CDC45,
NCAPD3, TIMELESS, EIF4G1, NABP2, ZWINT, SNAPC4, PIP5K1A, WRNIP1, CCDC86, LBX1, MARS1, ABCF1, MED24, TCF19, DHX30, OTUD5, ESPL1, PPAN, POLE3, RAC3, EIF4A3, ABCF2, ADAT3, ALKBH1, NMT1,
RNF220, GBX1, RANGAP1, CCT7, LRRC59, DLX2, GATA4, MDH2, DEAF1, CFAP119, RAD23A, WASF1, TROAP, ACLY, CDC25C, CBX2, RNASEH2A, RRM1, ERCC2, NT5C3B, RCC1, SRP9P1, DDX49, RNF187, KLF16,
BAP1, YTHDF1, ESS2, CAD, ZNF296, CTB-50L17.10, TAF6, CLPP, TP73, PPP4C, NAT10, EEF2, ZC3H18, TRIP13, PARP1, ATF4, DBNDD1, PITX3, LMNB1, NKX3-2, XRCC6, MCM5, SH3GL1, PPM1G, NPAS1,
BCORL1, BORA, MRGBP, PA2G4, MCMBP, POP7, TPX2, PYCR1, IGF2BP1, LONP1, RNF126, DPH2, UBL7, YDJC, POLR2E, PRMT1, ARRB2, TMEM161A, DHFR, PRC1, ATP5MF-PTCD1, UBE2M, CNOT3, NCAPG2, AURKA
